decreased primordial germ cell number
Mus musculus (genes given as human orthologs), Harmonizome dataset MPO Gene-Phenotype Associations

reduced number of a mesodermally-derived, most primitive undifferentiated sex cell, that originates in the allantois and migrates through the hindgut and into the gonadal ridge (Mammalian Phenotype Ontology, MP_0008392)

Link: http://www.informatics.jax.org/searches/Phat.cgi?id=MP:0008392
Set type: phenotype
Association: gene-phenotype associations from phenotyping studies of knockout mice
Measurement: association by various assays depending on phenotype

Genes (22):
MCM9, FANCL, PRDM1, NANOS3, DDX4, SMAD5, REST, CTDNEP1, TIAL1, BMP8B, ROR2, ZFX, SMAD1, BCL2L1, BMP4, WNT5A, CXCR4, KITLG, LIN28A, PIN1, MAD2L2, LARP7
